Phenotype: resistance to chemicals: decreased (brefeldin A)
Species: Saccharomyces cerevisiae S288C
Database: Saccharomyces Genome Database phenotype annotations
Parent terms: is a resistance to chemicals: decreased

Genes whose perturbation gives this phenotype (18):
- ALG9 (dolichyl-P-Man:Man(6)GlcNAc(2)-PP-dolichol alpha-1,2-mannosyltransferase): null, classical genetics PMID:11169758
- BRE5 (Bre5p): null, classical genetics PMID:11169758
- ALG12 (dolichyl-P-Man:Man(7)GlcNAc(2)-PP-dolichol alpha-1,6-mannosyltransferase): null, classical genetics PMID:11169758
- HOS2 (histone deacetylase HOS2): null, classical genetics PMID:11169758; null, classical genetics PMID:18487345
- SYS1 (Sys1p): null, classical genetics PMID:11169758
- GRE2 (methylglyoxal reductase (NADPH-dependent) GRE2): null, classical genetics PMID:16598690
- NOP6 (Nop6p): null, classical genetics PMID:11169758
- MON1 (guanine nucleotide exchange factor MON1): null, classical genetics PMID:11169758
- LSM1 (Lsm1p): null, classical genetics PMID:11169758
- RCY1 (Rcy1p): null, classical genetics PMID:11169758
- VAM6 (Vam6p): null, classical genetics PMID:11169758
- TLG2 (t-SNARE syntaxin TLG2): null, classical genetics PMID:11169758
- LEM3 (Lem3p): null, classical genetics PMID:11169758
- ENT4 (Ent4p): null, classical genetics PMID:11169758
- MON2 (Mon2p): null, classical genetics PMID:11169758
- BRE1 (E3 ubiquitin-protein ligase BRE1): null, classical genetics PMID:11169758
- ERG4 (delta(24(24(1)))-sterol reductase): null, classical genetics PMID:11169758
- BRE2 (Bre2p): null, classical genetics PMID:11169758
